Organism: Xenopus tropicalis
Source: Xenbase phenotype annotations

Genes whose perturbation gives this phenotype (3):
- ift172 (intraflagellar transport 172): CRISPR PMID:34548398
- ift70a (intraflagellar transport 70a): CRISPR PMID:34548398
- ift80 (intraflagellar transport 80): CRISPR PMID:34548398

Phenotype: abnormal pronephric kidney
Abnormality of pronephric kidney.
Identifier: XPO:0100565
Synonyms: abnormality of pronephric kidney
